Organism: Mus musculus
Source: TFLink, small- and large-scale evidence

Targets (16):
- Ccnd1 (cyclin D1)
- Ctsl (cathepsin L)
- Cxcl10 (C-X-C motif chemokine ligand 10)
- Fbxo32 (F-box protein 32)
- Ifng (interferon gamma)
- Il23a (interleukin 23, alpha subunit p19)
- Nfkb1 (nuclear factor of kappa light polypeptide gene enhancer in B cells 1, p105)
- Nfkb2 (nuclear factor of kappa light polypeptide gene enhancer in B cells 2, p49/p100)
- Nos1 (nitric oxide synthase 1, neuronal)
- Psd (pleckstrin and Sec7 domain containing)
- Runx1 (runt related transcription factor 1)
- Tnf (tumor necrosis factor)
- Tnfaip3 (tumor necrosis factor, alpha-induced protein 3)
- Tnfrsf12a (tumor necrosis factor receptor superfamily, member 12a)
- Trim63 (tripartite motif-containing 63)
- Ubc (ubiquitin C)

Transcription factor: Bcl3 (B cell leukemia/lymphoma 3)
